Sezary Syndrome
Homo sapiens, Enrichr library DisGeNET

Set type: genes associated with a disease
Resource: https://www.disgenet.org

Genes (152):
ABL1, AHI1, AKT1, ANXA5, ARHGEF7, ARID1A, ASCC1, BCL10, BCL2, BCR, BIN1, BRAF, BRD9, CARD11, CASP8, CCL17, CCL19, CCL21, CCL5, CCND1, CCR10, CCR4, CCR7, CD164, CD28,
CD4, CD40, CD40LG, CDKN1B, CDKN2A, CDKN2B, CDO1, CDR3, CHD3, CREBBP, CTLA4, CXCL10, CXCL13, CXCL8, DNM3, DNMT3A, DPP4, EPHA4, ERBB2, FAS, FCRL3, FOXP3, GATA3, GATA6, HELLS,
HHEX, HLA-DQB1, HM13, IER3, IFNG, IKBKB, IL10, IL13, IL17A, IL17C, IL2, IL21, IL21R, IL22, IL23A, IL2RG, IL32, IL4, IL5, IL7, JAK1, JAK2, JAK3, JUNB, KIR2DL1,
KIR2DL2, KIR2DL3, KIR3DL2, KLHL42, KLRC4-KLRK1, KLRK1, KMT2C, KMT2D, KRAS, LILRB1, MAPK1, MDM2, MIR17, MIR17HG, MIR21, MIR214, MIR223, MIR342, MIR486-1, MYC, NAV3, NCR1, NEDD4L, NFKB1, NKG7,
NR0B2, NRAS, NTRK1, OPRM1, PLCG1, PLS3, PPP1R1A, PRKG1, PTEN, PTPN6, RAG2, RB1, RPS6KA1, RTEL1, SATB1, SDC4, SELL, SELPLG, SLFN12, SMARCA4, SOAT1, SOCS3, STAT3, STAT4, STAT5A,
STAT5B, TBX21, TCF3, TET2, TGFB1, TNF, TNFAIP3, TNFRSF10B, TNFRSF1A, TNFRSF1B, TNFRSF8, TNFSF10, TNFSF11, TOX, TP53, TRA, TRAC, TRAJ60, TRB, TRBC1, TRBV16, TRBV20OR9-2, TRGV3, TSPYL2, TWIST1,
VIM, ZEB1
